# rDNA chromatin condensation

Organism: Saccharomyces cerevisiae S288C
Source: Gene Ontology annotations
Aspect: biological process
Evidence codes: IMP mutant phenotype

The process in which the chromatin structure of the rDNA repeats is compacted. In S. cerevisiae, condensation and resolution of the rDNA occurs during anaphase.

Genes annotated directly (16):
- CDC14 (phosphoprotein phosphatase CDC14): involved in, IMP PMID:35477092
- CHM7 (phosphatidic acid-binding protein CHM7): involved in, IMP PMID:39721364
- CSM1 (Csm1p): involved in, IMP PMID:18923139
- FOB1 (replication fork barrier binding protein FOB1): involved in, IMP PMID:18923139
- HMO1 (Hmo1p): involved in, IMP PMID:31553911; IMP PMID:31980450; IMP PMID:35477092
- LRS4 (Lrs4p): involved in, IMP PMID:18923139
- RPD3 (histone deacetylase RPD3): involved in, IMP PMID:31553911; IMP PMID:35477092
- SCC2 (cohesin-loading factor complex subunit SCC2): involved in, IMP PMID:18708580
- SCC4 (cohesin-loading factor complex subunit SCC4): involved in, IMP PMID:18708580
- SIN3 (transcriptional regulator SIN3): involved in, IMP PMID:31553911
- SMC2 (condensin subunit SMC2): involved in, IMP PMID:10811823
- SMC4 (condensin subunit SMC4): involved in, IMP PMID:10811823
- SRC1 (Src1p): involved in, IMP PMID:39721364
- TOF2 (Tof2p): involved in, IMP PMID:18923139
- YCG1 (condensin subunit YCG1): involved in, IMP PMID:18708580
- YCS4 (condensin subunit YCS4): involved in, IMP PMID:31553911

Identifier: GO:0070550
Synonyms: rDNA condensation; rDNA packaging
Parent terms: is a chromosome condensation; part of nucleolar chromatin organization
